# somite (part 5 of 5)

Organism: Danio rerio
Source: Alliance of Genome Resources curated wild-type expression
Aspect: zebrafish anatomy

Undifferentiated mesodermal components of early trunk or tail segments or metameres, derived from paraxial mesoderm; forms myotomes, sclerotomes and perhaps dermatomes.

Genes expressed here, continued:
- dhrs3a: (Segmentation:14-19 somites, RNA in situ)
- tslig1 (tRNA splicing ligase complex subunit 1): (Segmentation:1-4 somites, RNA in situ); (Segmentation:14-19 somites, RNA in situ); 2 more
- dre-mir-30b: (Pharyngula:Prim-5, RNA in situ) PMID:23755189
- aida (axin interactor, dorsalization associated): (Pharyngula:Prim-5, RNA in situ) PMID:17681137
- kif5bb: (Pharyngula:Prim-5, RNA in situ) PMID:23684767
- eif4ebp3l: (Segmentation:14-19 somites, RNA in situ); (Segmentation:1-4 somites, RNA in situ); 2 more
- fbxo36b (F-box protein 36b): (Pharyngula:Prim-5, RNA in situ); (Segmentation:20-25 somites, RNA in situ); 1 more
- kdm5bb: (Segmentation:1-4 somites, RNA in situ); (Segmentation:14-19 somites, RNA in situ); 2 more
- has2: (Segmentation:20-25 somites, RNA in situ); (Segmentation:14-19 somites, RNA in situ); 2 more
- klf15: (Pharyngula:Prim-5, RNA in situ); (Segmentation:20-25 somites, RNA in situ); 2 more
- twist1a: (Segmentation:1-4 somites, RNA in situ) PMID:17685477; (Segmentation:14-19 somites, RNA in situ) PMID:19007914; 8 more
- tnni4b.2: (Pharyngula:Prim-5, RNA in situ) PMID:19602390; (Hatching:Long-pec, RNA in situ) PMID:19602390; 1 more
- slc43a1a: (Segmentation:5-9 somites, RNA in situ); (Segmentation:10-13 somites, RNA in situ); 2 more
- lrp4: (Pharyngula:Prim-5, RNA in situ) PMID:30327840
- ndrg2: (Hatching:Long-pec, RNA in situ) PMID:34665878
- mych: (Segmentation:10-13 somites, RNA in situ) PMID:18446220
- synpo2la: (Pharyngula:Prim-25, RNA in situ) PMID:20215401; (Hatching:Long-pec, RNA in situ) PMID:20215401; 1 more
- im:7136258: (Segmentation:14-19 somites, RNA in situ)
- gamt: (Segmentation:20-25 somites, RNA in situ) PMID:17486546; (Segmentation:14-19 somites, RNA in situ) PMID:17486546
- fn1b: (Pharyngula:Prim-5, RNA in situ); (Segmentation:5-9 somites, RNA in situ); 7 more
- s1pr2: (Pharyngula:Prim-5, RNA in situ) PMID:24176858
- ckbb: (Hatching:Long-pec, RNA in situ) PMID:11731259
- alcama: (Segmentation:26+ somites, RNA in situ); (Segmentation:5-9 somites, RNA in situ) PMID:16750657; 10 more
- ca7: (Segmentation:5-9 somites, RNA in situ); (Segmentation:1-4 somites, RNA in situ); 1 more
- pdgfrb: (Pharyngula:Prim-5, RNA in situ) PMID:27913637
- pdlim7: (Segmentation:14-19 somites, RNA in situ) PMID:19895804; (Segmentation:10-13 somites, RNA in situ) PMID:19895804; 4 more
- ccng1: (Pharyngula:Prim-25, RNA in situ) PMID:19158429; (Pharyngula:Prim-15, RNA in situ) PMID:19158429; 3 more
- im:7145019: (Segmentation:14-19 somites, RNA in situ)
- kcnmb2a: (Pharyngula:Prim-5, RNA in situ) PMID:33728688; (Hatching:Long-pec, RNA in situ) PMID:33728688
- im:6912512: (Segmentation:10-13 somites, RNA in situ); (Segmentation:14-19 somites, RNA in situ); 2 more
- nav3: (Segmentation:26+ somites, RNA in situ); (Segmentation:20-25 somites, RNA in situ); 4 more
- rreb1a: (Segmentation:20-25 somites, RNA in situ)
- egfra: (Pharyngula:Prim-15, RNA in situ) PMID:26110643
- mrrf: (Segmentation:14-19 somites, RNA in situ)
- smyd2a: (Segmentation:10-13 somites, RNA in situ) PMID:25997738; (Hatching:Long-pec, RNA in situ) PMID:18231586; 5 more
- musk: (Segmentation:14-19 somites, RNA in situ)
- cyyr1: (Pharyngula:Prim-5, RNA in situ); (Pharyngula:Prim-25, RNA in situ)
- gja5a: (Pharyngula:Prim-5, RNA in situ) PMID:14704230
- eif4a2: (Pharyngula:Prim-5, RNA in situ); (Segmentation:20-25 somites, RNA in situ); 1 more
- etv4: (Segmentation:14-19 somites, RNA in situ) PMID:25428693; (Segmentation:10-13 somites, RNA in situ) PMID:25428693; 3 more
- im:7138693: (Segmentation:5-9 somites, RNA in situ); (Segmentation:10-13 somites, RNA in situ); 1 more
- yars1: (Segmentation:14-19 somites, RNA in situ)
- mical2b: (Segmentation:20-25 somites, RNA in situ); (Segmentation:26+ somites, RNA in situ); 3 more
- selenom: (Segmentation:14-19 somites, RNA in situ); (Segmentation:5-9 somites, RNA in situ); 2 more
- mef2aa: (Segmentation:14-19 somites, RNA in situ) PMID:16942865; (Pharyngula:Prim-5, RNA in situ) PMID:16942865
- flt1: (Pharyngula:Prim-5, RNA in situ) PMID:26483474
- ier5l: (Segmentation:1-4 somites, RNA in situ); (Segmentation:14-19 somites, RNA in situ); 2 more
- papss2b (3'-phosphoadenosine 5'-phosphosulfate synthase 2b): (Segmentation:20-25 somites, RNA in situ); (Pharyngula:Prim-25, RNA in situ); 4 more
- hspa4b: (Pharyngula:Prim-5, RNA in situ) PMID:21557452
- tead1a: (Segmentation:14-19 somites, RNA in situ); (Segmentation:5-9 somites, RNA in situ); 2 more
- myh10: (Segmentation:5-9 somites, RNA in situ) PMID:24613615; (Segmentation:1-4 somites, RNA in situ) PMID:24613615; 1 more
- rprmb: (Segmentation:5-9 somites, RNA in situ) PMID:28562620; (Segmentation:14-19 somites, RNA in situ)
- bach2a: (Segmentation:20-25 somites, RNA in situ) PMID:32132179
- gspt1l: (Pharyngula:Prim-5, RNA in situ) PMID:28285134
- ptch1: (Pharyngula:Prim-5, RNA in situ) PMID:24462977; (Segmentation:14-19 somites, RNA in situ) PMID:19540935; 1 more
- id:ibd2182: (Pharyngula:Prim-5, RNA in situ)
- plpp1a: (Segmentation:20-25 somites, RNA in situ); (Segmentation:14-19 somites, RNA in situ); 6 more
- txlnbb: (Segmentation:5-9 somites, RNA in situ) PMID:19005681
- rplp0: (Hatching:Long-pec, RNA in situ); (Pharyngula:Prim-25, RNA in situ)
- foxd2: (Segmentation:10-13 somites, RNA in situ) PMID:9683740; (Pharyngula:Prim-15, RNA in situ) PMID:9683740; 3 more
- edn1: (Segmentation:20-25 somites, RNA in situ); (Segmentation:14-19 somites, RNA in situ); 2 more
- kcnma1a: (Segmentation:5-9 somites, RNA in situ) PMID:33728688; (Pharyngula:Prim-5, RNA in situ) PMID:33728688
- zfp36l1b (ZFP36 like 1 zinc finger CCCH-type b): (Segmentation:14-19 somites, RNA in situ); (Segmentation:5-9 somites, RNA in situ); 2 more
- gigyf2: (Pharyngula:Prim-5, RNA in situ) PMID:20060621; (Hatching:Long-pec, RNA in situ) PMID:20060621
- phc2a: (Segmentation:14-19 somites, RNA in situ); (Segmentation:1-4 somites, RNA in situ); 5 more
- stra6l: (Segmentation:5-9 somites, RNA in situ) PMID:29176573
- casz1: (Segmentation:14-19 somites, RNA in situ)
- btbd6b: (Pharyngula:Prim-5, RNA in situ) PMID:23684812
- tead3a: (Segmentation:14-19 somites, RNA in situ); (Segmentation:14-19 somites, RNA in situ) PMID:17916448; 1 more
- srfa (serum response factor a): (Pharyngula:Prim-5, immunohistochemistry) PMID:10330504; (Pharyngula:Prim-5, RNA in situ) PMID:10330504
- comp: (Pharyngula:Prim-5, immunohistochemistry) PMID:36452329; (Segmentation:20-25 somites, RNA in situ); 5 more
- ryr1a: (Pharyngula:Prim-5, RNA in situ) PMID:31383689; (Pharyngula:Prim-5, RNA in situ) PMID:18713863; 3 more
- angpt1: (Pharyngula:Prim-5, RNA in situ) PMID:11500985
- sb:cb597: (Segmentation:14-19 somites, RNA in situ)
- chrne: (Segmentation:1-4 somites, RNA in situ); (Segmentation:5-9 somites, RNA in situ); 2 more
- crebbpb: (Segmentation:20-25 somites, RT-PCR) PMID:26260685; (Segmentation:14-19 somites, RNA in situ) PMID:26260685
- itga4: (Pharyngula:Prim-5, RNA in situ) PMID:31582646
- optc: (Segmentation:1-4 somites, RNA in situ); (Segmentation:10-13 somites, RNA in situ); 7 more
- ptp4a3a: (Pharyngula:Prim-25, RNA in situ) PMID:23641863
- pdcd4a: (Segmentation:14-19 somites, RNA in situ)
- me2: (Segmentation:14-19 somites, RNA in situ)
- fzd2: (Segmentation:14-19 somites, RNA in situ); (Segmentation:10-13 somites, RNA in situ); 5 more
- mapk1: (Segmentation:14-19 somites, RNA in situ)
- nr6a1b: (Segmentation:14-19 somites, RNA in situ) PMID:41733738; (Segmentation:14-19 somites, RNA in situ) PMID:40610405; 1 more
- ntn2: (Pharyngula:Prim-5, RNA in situ) PMID:22003409
- heg1 (heart development protein with EGF like domains 1): (Segmentation:14-19 somites, RNA in situ)
- impdh2: (Segmentation:26+ somites, RNA in situ); (Segmentation:20-25 somites, RNA in situ); 1 more
- nr5a2: (Segmentation:26+ somites, RNA in situ) PMID:16162335; (Hatching:Long-pec, RNA in situ) PMID:18950725; 4 more
- asb2b: (Pharyngula:Prim-5, RNA in situ) PMID:28211472; (Segmentation:14-19 somites, RNA in situ)
- trmt61a: (Segmentation:20-25 somites, RNA in situ); (Pharyngula:Prim-5, RNA in situ); 2 more
- alcamb: (Pharyngula:Prim-5, RNA in situ); (Segmentation:26+ somites, RNA in situ); 1 more
- postnb: (Segmentation:20-25 somites, RNA in situ); (Pharyngula:Prim-5, RNA in situ); 4 more
- dchs1b: (Segmentation:14-19 somites, RNA in situ)
- hoxb1b: (Segmentation:14-19 somites, RNA in situ)
- kcnj11: (Pharyngula:Prim-5, RNA in situ) PMID:34558132; (Segmentation:5-9 somites, RNA in situ) PMID:34558132; 1 more
- boc: (Segmentation:5-9 somites, RNA in situ) PMID:21115611; (Pharyngula:Prim-5, RNA in situ) PMID:21115611
- kank1a: (Hatching:Long-pec, RNA in situ) PMID:27292017
- xirp2b: (Hatching:Long-pec, immunohistochemistry) PMID:22355335
- nop16: (Segmentation:20-25 somites, RNA in situ); (Segmentation:26+ somites, RNA in situ); 2 more
- lingo3a: (Segmentation:20-25 somites, RNA in situ); (Segmentation:26+ somites, RNA in situ); 1 more
- en1b: (Pharyngula:Prim-5, RNA in situ) PMID:30813944
- metap2b: (Pharyngula:Prim-5, RNA in situ) PMID:16984890
- hoxb6b: (Segmentation:14-19 somites, RNA in situ)
- hoxc6a: (Segmentation:20-25 somites, RNA in situ); (Pharyngula:Prim-5, RNA in situ); 3 more
- col8a1a: (Pharyngula:Prim-5, RNA in situ) PMID:19035365
- thumpd3: (Segmentation:14-19 somites, RNA in situ)
- tjp1b: (Segmentation:10-13 somites, RNA in situ) PMID:17632043; (Segmentation:14-19 somites, RNA in situ) PMID:17632043; 1 more
- hes4 (hes family bHLH transcription factor 4): (Pharyngula:Prim-15, RNA in situ) PMID:17287248
- nkd3: (Segmentation:5-9 somites, RNA in situ) PMID:20858476; (Segmentation:10-13 somites, RNA in situ) PMID:20858476
- six1b: (Segmentation:14-19 somites, RNA in situ) PMID:23444384; (Segmentation:14-19 somites, RNA in situ) PMID:18789916; 8 more
- cd248a: (Segmentation:10-13 somites, RNA in situ) PMID:36119065
- chst15a: (Pharyngula:Prim-5, RNA in situ) PMID:25793894; (Segmentation:14-19 somites, RNA in situ) PMID:25793894
- vcam1b: (Hatching:Long-pec, RNA in situ) PMID:25745057
- sars1: (Segmentation:1-4 somites, RNA in situ); (Segmentation:5-9 somites, RNA in situ); 4 more
- tgfb3: (Pharyngula:Prim-5, RNA in situ) PMID:27499523; (Segmentation:20-25 somites, RNA in situ) PMID:27499523; 2 more
- chrnd: (Pharyngula:Prim-5, RNA in situ) PMID:16245342
- pomgnt2: (Segmentation:10-13 somites, RNA in situ); (Segmentation:5-9 somites, RNA in situ); 1 more
- ak4: (Segmentation:26+ somites, RNA in situ); (Segmentation:20-25 somites, RNA in situ); 1 more
- acta2: (Segmentation:14-19 somites, RNA in situ)
- neb: (Segmentation:14-19 somites, RNA in situ)
- tln2b (talin 2b): (Pharyngula:Prim-5, RNA in situ) PMID:26310270; (Pharyngula:High-pec, RNA in situ) PMID:26310270
- ldlrap1a (low density lipoprotein receptor adaptor protein 1a): (Segmentation:14-19 somites, RNA in situ); (Segmentation:20-25 somites, RNA in situ); 2 more
- tfb2m: (Segmentation:14-19 somites, RNA in situ)
- tsku: (Segmentation:14-19 somites, RNA in situ)
- sb:cb552: (Segmentation:14-19 somites, RNA in situ); (Segmentation:26+ somites, RNA in situ); 2 more
- aktip: (Segmentation:20-25 somites, RNA in situ); (Segmentation:26+ somites, RNA in situ); 2 more
- im:7158176: (Segmentation:1-4 somites, RNA in situ); (Segmentation:14-19 somites, RNA in situ); 2 more
- aimp2: (Pharyngula:Prim-5, RNA in situ) PMID:34872004; (Segmentation:14-19 somites, RNA in situ)
- dlat: (Segmentation:14-19 somites, RNA in situ) PMID:19007914; (Hatching:Long-pec, RNA in situ) PMID:19007914; 1 more
- wfs1a: (Hatching:Long-pec, RNA in situ) PMID:35325133; (Pharyngula:Prim-5, RNA in situ) PMID:35325133
- chd7: (Segmentation:14-19 somites, RNA in situ) PMID:22363697; (Segmentation:10-13 somites, RNA in situ) PMID:22363697; 1 more
- ilk: (Segmentation:14-19 somites, RNA in situ) PMID:18436206; (Pharyngula:Prim-5, RNA in situ) PMID:18436206
- mcm5: (Segmentation:20-25 somites, RNA in situ) PMID:16721065; (Segmentation:10-13 somites, RNA in situ) PMID:16721065
- ngfb: (Segmentation:14-19 somites, RNA in situ); (Segmentation:26+ somites, RNA in situ); 3 more
- spout1: (Segmentation:14-19 somites, RNA in situ)
- pip4k2aa: (Pharyngula:Prim-5, RNA in situ) PMID:23542014
- pgk1: (Segmentation:10-13 somites, RNA in situ) PMID:32338604; (Segmentation:20-25 somites, RNA in situ) PMID:32338604
- mrpl47: (Pharyngula:Prim-5, RNA in situ)
- hoxb4a: (Segmentation:5-9 somites, RNA in situ) PMID:11688558; (Segmentation:14-19 somites, RNA in situ) PMID:11688558
- ell2: (Segmentation:14-19 somites, RNA in situ)
- slc38a7: (Segmentation:26+ somites, RNA in situ); (Segmentation:20-25 somites, RNA in situ); 1 more
- rab42b: (Segmentation:20-25 somites, RNA in situ); (Segmentation:26+ somites, RNA in situ); 1 more
- myl10: (Segmentation:5-9 somites, RNA in situ); (Segmentation:14-19 somites, RNA in situ); 2 more
- tob1a (transducer of ERBB2, 1a): (Pharyngula:Prim-5, RNA in situ) PMID:16890162
- nr2f1b: (Segmentation:10-13 somites, RNA in situ); (Segmentation:1-4 somites, RNA in situ); 1 more
- dnmt3aa: (Segmentation:14-19 somites, RNA in situ) PMID:24509247
- dhrs9: (Segmentation:10-13 somites, RNA in situ) PMID:15967793
- pgm5: (Segmentation:14-19 somites, RNA in situ) PMID:24963132; (Pharyngula:Prim-5, RNA in situ) PMID:24963132
- wfs1b: (Pharyngula:Prim-5, RNA in situ) PMID:35325133; (Hatching:Long-pec, RNA in situ) PMID:35325133
- tcf12: (Segmentation:14-19 somites, RNA in situ); (Segmentation:20-25 somites, RNA in situ); 4 more
- ctsc: (Segmentation:20-25 somites, RNA in situ) PMID:30532148
- smad1 (SMAD family member 1): (Segmentation:20-25 somites, RNA in situ); (Segmentation:14-19 somites, RNA in situ) PMID:10590480; 3 more
- foxp1b: (Segmentation:5-9 somites, RNA in situ) PMID:17876603
- nfixa: (Segmentation:10-13 somites, RNA in situ) PMID:23482488
- klhl41a: (Segmentation:1-4 somites, RNA in situ) PMID:24268659; (Pharyngula:Prim-5, RNA in situ) PMID:23684812
- alpk2: (Segmentation:5-9 somites, RNA in situ) PMID:29888752; (Segmentation:26+ somites, RNA in situ) PMID:29888752
- ntn1a: (Pharyngula:Prim-25, RNA in situ) PMID:15973704; (Pharyngula:Prim-5, RNA in situ) PMID:15973704
- palm1a: (Segmentation:10-13 somites, RNA in situ); (Segmentation:1-4 somites, RNA in situ); 2 more
- lrrc39: (Segmentation:26+ somites, RNA in situ); (Segmentation:14-19 somites, RNA in situ); 2 more
- prmt1 (protein arginine methyltransferase 1): (Pharyngula:Prim-5, RNA in situ) PMID:21214862; (Pharyngula:Prim-5, immunohistochemistry) PMID:21214862; 1 more
- nr2f6b: (Segmentation:5-9 somites, RNA in situ); (Segmentation:10-13 somites, RNA in situ); 2 more
- hhatla: (Pharyngula:Prim-5, RNA in situ) PMID:33052609; (Hatching:Long-pec, RNA in situ) PMID:33052609; 1 more
- spry4: (Segmentation:5-9 somites, RNA in situ) PMID:23133395; (Segmentation:5-9 somites, RNA in situ); 7 more
- dacha (dachshund a): (Segmentation:14-19 somites, RNA in situ) PMID:11850192
- im:7142864: (Segmentation:14-19 somites, RNA in situ)
- kcnab1a: (Segmentation:14-19 somites, RNA in situ)
- pdzrn3b: (Segmentation:20-25 somites, RNA in situ) PMID:22252497; (Pharyngula:Prim-5, RNA in situ) PMID:22252497
- pwp2h: (Segmentation:14-19 somites, RNA in situ)
- tnfrsf1a: (Hatching:Pec-fin, RNA in situ) PMID:22956347
- adprh: (Segmentation:14-19 somites, RNA in situ)
- ndufs7: (Segmentation:14-19 somites, RNA in situ)
- osgn1: (Segmentation:14-19 somites, RNA in situ); (Segmentation:5-9 somites, RNA in situ); 2 more
- pcbp4: (Segmentation:5-9 somites, RNA in situ) PMID:32007595
- wu:fb80e01: (Segmentation:14-19 somites, RNA in situ)
- ipo5: (Segmentation:26+ somites, RNA in situ); (Pharyngula:Prim-5, RNA in situ); 2 more
- ppp1r12a: (Pharyngula:Prim-5, RNA in situ) PMID:18776143
- pax3a: (Pharyngula:Prim-5, RNA in situ); (Pharyngula:Prim-5, RNA in situ) PMID:16120642; 22 more
- pald1a: (Segmentation:14-19 somites, RNA in situ)
- slc6a6b: (Segmentation:20-25 somites, RNA in situ) PMID:18407297; (Segmentation:10-13 somites, RNA in situ) PMID:18407297
- atp1a1a.1: (Segmentation:20-25 somites, RNA in situ); (Segmentation:14-19 somites, RNA in situ); 1 more
- utp4: (Segmentation:20-25 somites, RNA in situ); (Segmentation:26+ somites, RNA in situ); 2 more
- gars1: (Pharyngula:Prim-5, RNA in situ) PMID:34872004
- cpn1: (Segmentation:10-13 somites, RNA in situ); (Segmentation:5-9 somites, RNA in situ); 2 more
- pxna: (Segmentation:14-19 somites, RNA in situ) PMID:27806088; (Segmentation:10-13 somites, RNA in situ) PMID:27806088
- sypl2b: (Segmentation:14-19 somites, RNA in situ)
- myhz1.1 (myosin, heavy polypeptide 1.1, skeletal muscle): (Segmentation:10-13 somites, RNA in situ) PMID:18789916; (Segmentation:5-9 somites, RNA in situ); 10 more
- rbp7b: (Pharyngula:Prim-5, RNA in situ) PMID:20398800; (Segmentation:14-19 somites, RNA in situ) PMID:20398800
- mybbp1a: (Segmentation:14-19 somites, RNA in situ); (Pharyngula:Prim-5, RNA in situ); 2 more
- cox17: (Segmentation:14-19 somites, RNA in situ)
- sfrp1a: (Segmentation:1-4 somites, RNA in situ) PMID:16545988
- foxd5: (Segmentation:5-9 somites, RNA in situ) PMID:19818746; (Segmentation:10-13 somites, RNA in situ) PMID:19818746
- glud1a: (Pharyngula:Prim-25, RNA in situ)
- ppp2r3b: (Pharyngula:Prim-5, RNA in situ) PMID:37100808
- actn4: (Pharyngula:Prim-5, RNA in situ) PMID:22253474
- slc8a3: (Pharyngula:Prim-5, RNA in situ) PMID:17442698
- dusp1: (Segmentation:1-4 somites, RNA in situ); (Segmentation:14-19 somites, RNA in situ); 2 more
- pum3: (Segmentation:14-19 somites, RNA in situ)
- tcea3: (Segmentation:14-19 somites, RNA in situ)
- ryr1b: (Segmentation:14-19 somites, RNA in situ) PMID:22168922; (Pharyngula:Prim-5, RNA in situ) PMID:31383689; 3 more
- rgs3a: (Segmentation:20-25 somites, RNA in situ) PMID:20628572; (Pharyngula:Prim-5, RNA in situ); 4 more
- utp23: (Segmentation:14-19 somites, RNA in situ)
- parvb: (Segmentation:10-13 somites, RNA in situ) PMID:18436206; (Pharyngula:Prim-15, RNA in situ) PMID:18436206
- ezrb: (Segmentation:20-25 somites, RNA in situ); (Segmentation:26+ somites, RNA in situ); 1 more
- csnk1a1: (Pharyngula:Prim-5, RNA in situ) PMID:18064361; (Segmentation:14-19 somites, RNA in situ) PMID:18064361
- aplnrb: (Segmentation:5-9 somites, RNA in situ) PMID:17336906; (Segmentation:1-4 somites, RNA in situ) PMID:17336906
- lrrc17: (Segmentation:5-9 somites, RNA in situ); (Segmentation:20-25 somites, RNA in situ); 5 more
- tgfbr3: (Pharyngula:Prim-15, immunohistochemistry) PMID:26174808; (Segmentation:14-19 somites, immunohistochemistry) PMID:26174808; 2 more
- fstb: (Segmentation:20-25 somites, RNA in situ) PMID:19196331; (Segmentation:14-19 somites, RNA in situ) PMID:16890217
- blm: (Larval:Day 5, RNA in situ) PMID:17483412; (Pharyngula:Prim-15, RNA in situ) PMID:17483412; 7 more
- brd2a: (Segmentation:14-19 somites, immunohistochemistry) PMID:28549975; (Pharyngula:Prim-5, immunohistochemistry) PMID:28549975; 1 more
- ppargc1b: (Segmentation:14-19 somites, RNA in situ); (Segmentation:26+ somites, RNA in situ); 2 more
- itpkcb: (Segmentation:1-4 somites, RNA in situ); (Segmentation:14-19 somites, RNA in situ); 2 more
- itgb3b: (Pharyngula:Prim-15, RNA in situ) PMID:39846290
- mustn1a: (Hatching:Long-pec, RNA in situ) PMID:27565701; (Pharyngula:Prim-5, RNA in situ) PMID:27565701
- cux2a: (Segmentation:1-4 somites, RNA in situ); (Segmentation:10-13 somites, RNA in situ); 1 more
- ccsapb: (Pharyngula:Prim-5, RNA in situ) PMID:22493317; (Segmentation:14-19 somites, RNA in situ) PMID:22493317
- slc4a4a: (Pharyngula:Prim-5, RNA in situ)
- ppp1r3ca: (Segmentation:5-9 somites, RNA in situ); (Segmentation:14-19 somites, RNA in situ); 2 more
- dkk3a: (Segmentation:14-19 somites, RNA in situ) PMID:20236986; (Pharyngula:Prim-25, RNA in situ) PMID:21889616; 2 more
- oxr1a (oxidation resistance 1a): (Segmentation:20-25 somites, RNA in situ) PMID:32987694
- notch3: (Segmentation:14-19 somites, RNA in situ) PMID:28087636; (Pharyngula:Prim-5, RNA in situ) PMID:25230933; 5 more
- acta1a: (Segmentation:20-25 somites, RNA in situ); (Hatching:Long-pec, RNA in situ); 3 more
- gatm: (Segmentation:5-9 somites, RNA in situ) PMID:17486546; (Segmentation:20-25 somites, RNA in situ) PMID:17486546
- cisha: (Segmentation:14-19 somites, RNA in situ)
- ddit4 (DNA damage inducible transcript 4): (Pharyngula:Prim-5, RNA in situ) PMID:23300740; (Segmentation:10-13 somites, RNA in situ); 3 more
- akap12b: (Segmentation:26+ somites, RNA in situ); (Segmentation:20-25 somites, RNA in situ); 1 more
- ccng2: (Segmentation:26+ somites, RNA in situ); (Pharyngula:Prim-5, RNA in situ); 1 more
- tmem106ba: (Segmentation:14-19 somites, RNA in situ); (Segmentation:5-9 somites, RNA in situ); 2 more
- hey2: (Segmentation:14-19 somites, RNA in situ)
- fras1: (Segmentation:10-13 somites, RNA in situ) PMID:18816440; (Segmentation:14-19 somites, RNA in situ) PMID:18816440; 1 more
- si:ch211-260e23.7: (Pharyngula:Prim-5, RNA in situ) PMID:33425903
- nkd1: (Segmentation:10-13 somites, RNA in situ) PMID:20858476; (Segmentation:10-13 somites, RNA in situ) PMID:17689523; 4 more
- itgb6: (Segmentation:10-13 somites, RNA in situ); (Segmentation:5-9 somites, RNA in situ); 2 more
- mylpfb: (Segmentation:20-25 somites, RNA in situ) PMID:32707087; (Hatching:Long-pec, RNA in situ) PMID:18343897; 1 more
- wdr46: (Segmentation:20-25 somites, RNA in situ); (Pharyngula:Prim-5, RNA in situ); 2 more
- dre-mir-23b: (Pharyngula:Prim-15, RNA in situ) PMID:27471470; (Hatching:Long-pec, RNA in situ) PMID:27471470
- colec12: (Segmentation:5-9 somites, RNA in situ); (Segmentation:14-19 somites, RNA in situ); 5 more
- akt1: (Segmentation:14-19 somites, RNA in situ) PMID:23342113
- gipc1: (Pharyngula:Prim-5, RNA in situ) PMID:16740480
- itga7: (Pharyngula:Prim-5, RNA in situ) PMID:18436206; (Segmentation:14-19 somites, RNA in situ) PMID:18436206
- wu:cegs2510: (Segmentation:20-25 somites, RNA in situ); (Segmentation:14-19 somites, RNA in situ); 1 more
- rrn3: (Segmentation:14-19 somites, RNA in situ)
- mt-atp8: (Segmentation:14-19 somites, RNA in situ)
- tnnt3a: (Segmentation:20-25 somites, RNA in situ) PMID:12761854; (Segmentation:5-9 somites, RNA in situ) PMID:12761854; 4 more
- dre-mir-731: (Hatching:Long-pec, RNA in situ) PMID:26265472; (Pharyngula:Prim-5, RNA in situ) PMID:26265472
- oprm1 (opioid receptor, mu 1): (Hatching:Long-pec, RNA in situ) PMID:23226419; (Pharyngula:Prim-5, RNA in situ) PMID:23226419
- hs6st3b: (Segmentation:5-9 somites, RNA in situ) PMID:17075883; (Pharyngula:Prim-5, RNA in situ) PMID:17075883; 1 more
- col5a1: (Hatching:Long-pec, RNA in situ) PMID:20647059; (Pharyngula:Prim-5, RNA in situ) PMID:20647059; 1 more
- tsc1a: (Segmentation:14-19 somites, RNA in situ)
- fbrs: (Hatching:Long-pec, RNA in situ) PMID:28626003; (Pharyngula:Prim-5, RNA in situ) PMID:28626003; 1 more
- pals2a: (Segmentation:14-19 somites, RNA in situ)
- mat1a: (Pharyngula:Prim-5, RNA in situ) PMID:22480165
- calub: (Pharyngula:Prim-5, RNA in situ); (Segmentation:26+ somites, RNA in situ); 5 more
- gpc1b: (Pharyngula:Prim-5, RNA in situ) PMID:24244720
- unc45b: (Segmentation:14-19 somites, RNA in situ); (Segmentation:14-19 somites, RNA in situ) PMID:17189627; 11 more
- cacnb1: (Pharyngula:Prim-5, RNA in situ) PMID:16368137; (Segmentation:14-19 somites, RNA in situ)
- hes6: (Segmentation:5-9 somites, RNA in situ) PMID:16545363
- higd1a (HIG1 hypoxia inducible domain family, member 1A): (Segmentation:14-19 somites, RNA in situ)
- kdr: (Pharyngula:Prim-5, RNA in situ) PMID:26483474
- lrrn1: (Segmentation:14-19 somites, RNA in situ)
- chrna1: (Segmentation:14-19 somites, RNA in situ) PMID:17699609
- wdr75: (Segmentation:14-19 somites, RNA in situ)
- sb:cb449: (Segmentation:1-4 somites, RNA in situ); (Segmentation:5-9 somites, RNA in situ); 1 more
- hint2: (Pharyngula:Prim-15, RNA in situ) PMID:19320994; (Pharyngula:High-pec, RNA in situ) PMID:19320994; 5 more
- rgmb (repulsive guidance molecule BMP co-receptor b): (Segmentation:14-19 somites, RNA in situ)
- kcnj2a: (Segmentation:5-9 somites, RNA in situ) PMID:34558132; (Pharyngula:Prim-5, RNA in situ) PMID:34558132
- glud1b: (Segmentation:20-25 somites, RNA in situ); (Pharyngula:Prim-5, RNA in situ); 1 more
- cpa6: (Segmentation:1-4 somites, RNA in situ) PMID:20885977; (Segmentation:14-19 somites, RNA in situ) PMID:20885977; 5 more
- mybpha: (Pharyngula:Prim-5, RNA in situ); (Pharyngula:Prim-25, RNA in situ) PMID:25670796; 2 more
- mob1bb (MOB kinase activator 1Bb): (Segmentation:14-19 somites, RNA in situ)
- nup62l: (Pharyngula:Prim-5, RNA in situ) PMID:25605329
- st3gal2: (Segmentation:14-19 somites, RNA in situ) PMID:25534026
- st6gal2a: (Pharyngula:Prim-5, RNA in situ) PMID:20855889; (Segmentation:1-4 somites, RNA in situ) PMID:20855889; 1 more
- smoc2 (SPARC related modular calcium binding 2): (Segmentation:14-19 somites, RNA in situ); (Segmentation:26+ somites, RNA in situ); 7 more
- ntf3: (Segmentation:26+ somites, RNA in situ) PMID:29322524
- tnnt3b: (Pharyngula:Prim-5, RNA in situ) PMID:12761854; (Pharyngula:Prim-5, RNA in situ) PMID:18297736; 5 more
- prdm1b: (Segmentation:26+ somites, RNA in situ) PMID:18231586
- agrn: (Segmentation:14-19 somites, RNA in situ) PMID:17110391
- wu:fc57f07: (Pharyngula:Prim-5, RNA in situ); (Segmentation:20-25 somites, RNA in situ); 2 more
- synpo2lb: (Segmentation:10-13 somites, RNA in situ) PMID:20215401; (Segmentation:20-25 somites, RNA in situ) PMID:20215401; 1 more
- parp16: (Segmentation:14-19 somites, RNA in situ)
- atp5po: (Segmentation:14-19 somites, RNA in situ)
- mir30e-2: (Pharyngula:Prim-5, RNA in situ) PMID:23755189
- laptm4a: (Segmentation:14-19 somites, RNA in situ); (Segmentation:5-9 somites, RNA in situ); 2 more
- lims2: (Segmentation:14-19 somites, RNA in situ)
- marveld1: (Segmentation:14-19 somites, RNA in situ)
- lnc.lemp (lncRNA encoded micropeptide): (Segmentation:14-19 somites, RNA in situ) PMID:32393776
- celf1 (cugbp, Elav-like family member 1): (Segmentation:10-13 somites, RNA in situ) PMID:22899848; (Segmentation:14-19 somites, RNA in situ); 1 more
- mcc: (Segmentation:14-19 somites, RNA in situ) PMID:25183869; (Pharyngula:Prim-5, RNA in situ) PMID:25183869; 1 more
- rerea: (Pharyngula:Prim-5, RNA in situ) PMID:17576618; (Segmentation:10-13 somites, RNA in situ) PMID:17576618
- myhz2: (Pharyngula:Prim-15, RNA in situ) PMID:29636379; (Segmentation:14-19 somites, RNA in situ); 2 more
- pbrm1 (polybromo 1): (Pharyngula:Prim-5, RNA in situ) PMID:23684812
- stox1: (Segmentation:5-9 somites, RNA in situ); (Segmentation:1-4 somites, RNA in situ); 2 more
- lman1: (Segmentation:5-9 somites, RNA in situ); (Segmentation:1-4 somites, RNA in situ); 5 more
- pfkfb1: (Segmentation:14-19 somites, RNA in situ)
- mef2cb (myocyte enhancer factor 2cb): (Pharyngula:Prim-5, RNA in situ) PMID:24844180; (Pharyngula:Prim-5, RNA in situ) PMID:22750409

Further genes annotated to more specific terms (48):
adamts14, caspb, cdc42ep3, clstn1, csad, dao.2, def6a, dtnba, elf3, en2a, enosf1, esrra, fam43b, flnca, gne, hhatlb, hnmt, hoxb5a, hspa12b, larp6a, map4l, mcf2la, mir2188, mir499a, mmp11a,
mmp11b, myh7ba, myhz1.2, myo18aa, myo18b, myo1ea, notum2, nphp3, nrarpa, pitx3, plp2b, prdm15, prkcbb, prkcq, ptf1a, ptger2a, rhogb, sh3bgr, sulf2a, trim55b, utrn, vclb, wu:fq25c12

Identifier: ZFA:0000155
Parent terms: is a anatomical entity; is a portion of tissue; part of trunk
Child terms with annotated genes: somite 1 (17); somite 5 (11); somite 20 (2); somite 11 (6); somite 14 (5); somite 17 (2); somite 2 (17); somite 3 (20); somite 7 (5); somite 12 (5); somite 15 (2); somite 18 (2); somite 21 (2); somite 4 (13); somite 8 (3); somite 10 (4); somite 13 (4); somite 16 (2); somite 19 (2); somite 22 (2); somite 6 (6); somite 9 (3); muscle pioneer (53); migratory slow muscle precursor cell (10); somite border (57)
